Organism: Danio rerio
Source: FishEnrichr library GO Biological Process 2018
Set type: genes annotated to a Gene Ontology biological process

Genes (36):
- si:dkey-17o15
- LOC101882892
- LOC100538123
- nup188 (nucleoporin 188)
- nup214 (nucleoporin 214)
- ncbp2 (nuclear cap binding protein subunit 2)
- pom121 (POM121 transmembrane nucleoporin)
- phax (phosphorylated adaptor for RNA export)
- rae1 (ribonucleic acid export 1)
- LOC101885828
- nup153 (nucleoporin 153)
- rpsa (ribosomal protein SA)
- npm1b (nucleophosmin 1b)
- nup107 (nucleoporin 107)
- LOC559538 (uncharacterized LOC559538)
- thoc1 (THO complex 1)
- LOC108179151
- nol6 (nucleolar protein 6 (RNA-associated))
- nup88 (nucleoporin 88)
- LOC100001363
- nup155 (nucleoporin 155)
- nup62l (nucleoporin 62 like)
- LOC103909472
- thoc2 (THO complex 2)
- si:dkeyp-97b10
- nup133 (nucleoporin 133)
- LOC103911624
- thoc3 (THO complex 3)
- zgc:171310 (zgc:171310)
- alkbh5 (alkB homolog 5, RNA demethylase)
- nup85 (nucleoporin 85)
- nup98 (nucleoporin 98 and 96 precursor)
- gle1 (GLE1 RNA export mediator)
- npm1a (nucleophosmin 1a)
- thoc5 (THO complex 5)
- thoc7 (THO complex 7)

Gene list: RNA export from nucleus (GO:0006405)
